GOCC_SPERM_END_PIECE
Homo sapiens, MSigDB 2026.2.Hs, GO cellular component

sperm end piece

Exact source: GO:0097229

Members (30):
TUBB2B, DNAH17, DNAJB13, TUBB8, CABYR, CCDC34, CFAP45, CATSPERE, MNS1, TEKT3, SPAG6, DCDC2C, TUBB2A, TEKT4, AKAP4, PSMA6, TUBB3, CFAP251, TUBB, PACRG, TUBB1, DRC4, DNAH9, SAXO1, SPACA9,
DNAH2, TUBB4A, FSIP2, UNC119B, DNALI1
